# BH4-deficient hyperphenylalaninemia C

Organism: Danio rerio
Source: Alliance of Genome Resources disease annotations
Evidence codes: IEA electronic annotation

A tetrahydrobiopterin (BH4)-deficient hyperphenylalaninemia that is characterized by hyperphenylalaninemia, depletion of the neurotransmitters dopamine and serotonin, and progressive cognitive and motor deficits and that has material basis in homozygous or compound heterozygous mutation in the QDPR gene, which encodes an enzyme involved in the salvage pathway for BH4, on chromosome 4p15.

Associated genes (5):
- qdpra (quinoid dihydropteridine reductase a): implicated via orthology, IEA based on QDPR (Hsa)
- qdprb.1 (quinoid dihydropteridine reductase b, tandem duplicate 1): implicated via orthology, IEA based on QDPR (Hsa)
- qdprb.3 (quinoid dihydropteridine reductase b, tandem duplicate 3): implicated via orthology, IEA based on QDPR (Hsa)
- qdprb.2 (quinoid dihydropteridine reductase b, tandem duplicate 2): implicated via orthology, IEA based on QDPR (Hsa)
- qdprb.4 (quinoid dihydropteridine reductase b, tandem duplicate 4): implicated via orthology, IEA based on QDPR (Hsa)

Identifier: DOID:0081130
Synonyms: DHPR DEFICIENCY; DIHYDROPTERIDINE REDUCTASE DEFICIENCY; Dihydropteridine Reductase Deficiency Disease; HPABH4C; HYPERPHENYLALANINEMIA, TETRAHYDROBIOPTERIN-DEFICIENT, DUE TO DHPR DEFICIENCY; QDPR DEFICIENCY
Parent terms: is a autosomal recessive disease; is a tetrahydrobiopterin (BH4)-deficient hyperphenylalaninemia; is a phenylketonuria
